Organism: Homo sapiens
Source: miEAA, GO Annotations indirect mature

microRNAs (243):
hsa-miR-29c-3p, hsa-miR-484, hsa-miR-365b-5p, hsa-miR-646, hsa-miR-769-3p, hsa-miR-6778-3p, hsa-miR-3689e, hsa-miR-199a-3p, hsa-miR-548an, hsa-miR-204-3p, hsa-miR-497-5p, hsa-miR-4743-3p, hsa-miR-192-5p, hsa-miR-4318, hsa-miR-4671-3p, hsa-miR-6760-3p, hsa-miR-542-3p, hsa-miR-642b-3p, hsa-miR-4314, hsa-miR-1236-3p, hsa-miR-335-5p, hsa-miR-629-3p, hsa-miR-4641, hsa-miR-375-3p, hsa-miR-6512-3p,
hsa-miR-3185, hsa-miR-27a-3p, hsa-miR-6871-3p, hsa-miR-4287, hsa-miR-3662, hsa-miR-6768-3p, hsa-miR-892a, hsa-miR-4766-5p, hsa-miR-331-3p, hsa-miR-6875-3p, hsa-miR-4755-5p, hsa-miR-338-3p, hsa-miR-627-5p, hsa-miR-744-5p, hsa-miR-767-5p, hsa-miR-4280, hsa-miR-19a-3p, hsa-miR-421, hsa-miR-758-3p, hsa-miR-4473, hsa-miR-4659b-3p, hsa-miR-6506-5p, hsa-miR-924, hsa-miR-216b-3p, hsa-miR-381-3p,
hsa-miR-153-5p, hsa-miR-3199, hsa-miR-5007-5p, hsa-miR-4517, hsa-miR-6874-3p, hsa-miR-6742-3p, hsa-miR-519e-3p, hsa-miR-5682, hsa-miR-627-3p, hsa-miR-187-5p, hsa-miR-1343-3p, hsa-miR-21-5p, hsa-miR-7152-5p, hsa-miR-4768-5p, hsa-miR-2113, hsa-miR-4693-5p, hsa-miR-218-5p, hsa-miR-195-5p, hsa-miR-619-5p, hsa-miR-132-3p, hsa-miR-503-5p, hsa-miR-221-3p, hsa-miR-1180-3p, hsa-miR-5583-3p, hsa-miR-31-5p,
hsa-miR-3074-5p, hsa-miR-4298, hsa-miR-6783-3p, hsa-miR-6887-3p, hsa-miR-29b-3p, hsa-miR-224-5p, hsa-miR-7-1-3p, hsa-miR-19b-3p, hsa-miR-486-3p, hsa-miR-6833-3p, hsa-miR-411-5p, hsa-miR-15b-5p, hsa-miR-505-3p, hsa-miR-194-5p, hsa-miR-1255a, hsa-miR-29a-3p, hsa-miR-6849-3p, hsa-miR-8070, hsa-miR-1305, hsa-miR-23b-5p, hsa-miR-3192-5p, hsa-miR-215-5p, hsa-miR-4646-5p, hsa-miR-1255b-5p, hsa-miR-500a-5p,
hsa-miR-1271-5p, hsa-miR-6809-3p, hsa-miR-8052, hsa-miR-3120-5p, hsa-miR-6868-3p, hsa-miR-7113-3p, hsa-miR-532-5p, hsa-miR-3689a-5p, hsa-miR-5010-3p, hsa-miR-140-3p, hsa-miR-6830-3p, hsa-miR-5189-3p, hsa-miR-548e-5p, hsa-miR-3689b-5p, hsa-miR-412-3p, hsa-miR-6885-3p, hsa-miR-26a-5p, hsa-miR-6720-5p, hsa-miR-6835-3p, hsa-miR-122b-5p, hsa-miR-214-3p, hsa-miR-1302, hsa-miR-520h, hsa-miR-4524b-5p, hsa-miR-182-5p,
hsa-miR-339-5p, hsa-miR-1468-5p, hsa-miR-27b-5p, hsa-miR-99a-5p, hsa-miR-8485, hsa-miR-4740-3p, hsa-miR-27b-3p, hsa-miR-652-5p, hsa-miR-642a-3p, hsa-miR-23a-5p, hsa-miR-511-5p, hsa-miR-200b-3p, hsa-miR-506-3p, hsa-miR-4643, hsa-miR-6892-3p, hsa-miR-6808-3p, hsa-miR-208b-5p, hsa-miR-3161, hsa-miR-6727-3p, hsa-miR-100-5p, hsa-miR-204-5p, hsa-miR-3191-5p, hsa-miR-6744-5p, hsa-miR-587, hsa-miR-18a-3p,
hsa-miR-1248, hsa-miR-9-5p, hsa-miR-138-5p, hsa-miR-6838-5p, hsa-miR-4279, hsa-miR-5586-5p, hsa-miR-193b-3p, hsa-miR-6509-3p, hsa-miR-4685-3p, hsa-miR-424-5p, hsa-miR-6844, hsa-miR-6867-3p, hsa-miR-637, hsa-miR-3976, hsa-miR-155-5p, hsa-miR-7-2-3p, hsa-miR-125a-5p, hsa-miR-141-3p, hsa-miR-6747-3p, hsa-miR-4713-5p, hsa-miR-603, hsa-miR-935, hsa-miR-16-5p, hsa-miR-4524a-5p, hsa-miR-148b-5p,
hsa-miR-4470, hsa-miR-365a-5p, hsa-miR-1-3p, hsa-miR-889-3p, hsa-miR-670-5p, hsa-miR-30c-5p, hsa-miR-124-3p, hsa-miR-1237-3p, hsa-miR-26b-5p, hsa-miR-200c-5p, hsa-miR-103a-3p, hsa-miR-3148, hsa-miR-208a-5p, hsa-miR-145-5p, hsa-miR-15a-5p, hsa-miR-33b-3p, hsa-miR-199a-5p, hsa-miR-211-5p, hsa-miR-4446-5p, hsa-miR-5006-3p, hsa-miR-4709-5p, hsa-miR-562, hsa-miR-92a-3p, hsa-miR-3163, hsa-miR-8077,
hsa-miR-4659a-3p, hsa-miR-4716-5p, hsa-miR-4272, hsa-miR-5190, hsa-miR-335-3p, hsa-miR-5688, hsa-miR-4504, hsa-miR-3182, hsa-miR-181a-2-3p, hsa-miR-582-5p, hsa-miR-96-5p, hsa-miR-4722-3p, hsa-miR-30a-5p, hsa-miR-371b-3p, hsa-miR-6832-3p, hsa-miR-615-3p, hsa-miR-148a-5p, hsa-miR-371a-3p, hsa-miR-6888-3p, hsa-miR-495-3p, hsa-miR-6852-5p, hsa-miR-20b-5p, hsa-miR-200a-3p, hsa-miR-200c-3p, hsa-let-7c-5p,
hsa-miR-340-5p, hsa-miR-4687-5p, hsa-miR-1976, hsa-miR-4469, hsa-miR-7159-5p, hsa-miR-142-3p, hsa-miR-513a-5p, hsa-miR-8066, hsa-miR-3689f, hsa-miR-99b-3p, hsa-miR-4484, hsa-miR-4789-3p, hsa-miR-498-5p, hsa-miR-939-3p, hsa-miR-515-3p, hsa-miR-203a-3p, hsa-miR-186-5p, hsa-miR-1244

microRNA set: blood vessel morphogenesis (GO:0048514)
